# glycerol-3-phosphate dehydrogenase (quinone) activity

Organism: Bos taurus
Source: Gene Ontology annotations
Aspect: molecular function
Evidence codes: IBA biological aspect of ancestor; IEA electronic annotation; ISS sequence or structural similarity

Catalysis of the reaction: sn-glycerol 3-phosphate + a quinone = glycerone phosphate + a quinol.

Genes annotated directly (2):
- GPD1 (glycerol-3-phosphate dehydrogenase 1): enables, ISS
- GPD2 (glycerol-3-phosphate dehydrogenase 2): enables, IEA; ISS; IBA

Identifier: GO:0004368
Parent terms: is a oxidoreductase activity, acting on the CH-OH group of donors, quinone or similar compound as acceptor
